aspartate family amino acid biosynthetic process
Aspergillus nidulans FGSC A4, Gene Ontology annotations

The chemical reactions and pathways resulting in the formation of L-aspartate or any of the amino acids synthesised from it (L-asparagine, L-lysine, L-methionine, L-threonine and L-isoleucine).

Identifier: GO:0009067
Synonyms: aspartate family amino acid anabolism; aspartate family amino acid biosynthesis; aspartate family amino acid formation; aspartate family amino acid synthesis
Parent terms: is a amino acid biosynthetic process; is a proteinogenic amino acid biosynthetic process
Child terms with annotated genes: L-aspartate biosynthetic process (3); L-lysine biosynthetic process (10); L-threonine biosynthetic process (4); L-asparagine biosynthetic process (3); L-methionine biosynthetic process (10); L-isoleucine biosynthetic process (6)
Aspect: biological process
Evidence codes: IBA biological aspect of ancestor

Genes annotated directly (1):
- AN2882: involved in, IBA

Further genes annotated to more specific terms (33):
- acoA (aconitate hydratase ACO1)
- ANIA_03495 (protein inpA)
- lysB (homoisocitrate dehydrogenase)
- aarA (L-aminoadipate-semialdehyde dehydrogenase)
- lys9 (saccharopine dehydrogenase (NADP+, L-glutamate-forming))
- lysF (homoaconitase LysF)
- ANIA_03031 (threonine synthase THR4)
- ANIA_08843 (homoserine kinase)
- ANIA_04956 (acetolactate synthase catalytic subunit)
- ANIA_06140 (protein npgA)
- ANIA_04401 (asparagine synthetase B)
- ANIA_05883 (methylenetetrahydrofolate reductase (NAD(P)H) MET13)
- ANIA_06048 (aspartate aminotransferase)
- ANIA_03830 (threonine ammonia-lyase ileA)
- ANIA_01583 (uncharacterized protein)
- ANIA_08215 (methylenetetrahydrofolate reductase (NAD(P)H) MET12)
- ilv3 (dihydroxy-acid dehydratase ILV3)
- ANIA_04443 (5-methyltetrahydropteroyltriglutamate-homocysteine S-methyltransferase)
- metG (cystathionine beta-lyase STR3)
- ilv3B (putative mitochondrial dihydroxy acid dehydratase)
- ANIA_01446 (cystathionine gamma-lyase CYS3)
- ANIA_04793 (aspartate-semialdehyde dehydrogenase)
- metE
- ANIA_08754 (asparagine synthetase B family protein)
- lysA
- cysD
- ANIA_10766 (uncharacterized protein)
- ANIA_02526 (ketol-acid reductoisomerase)
- ANIA_02042 (FAD binding domain protein)
- ANIA_04430 (acetolactate synthase regulatory subunit)
- ANIA_08709 (putative aspartate transaminase)
- ANIA_09317 (uncharacterized protein)
- hcsA (homocitrate synthase)
